# generation of neurons

Organism: Mus musculus
Source: Gene Ontology annotations
Aspect: biological process
Further genes annotated only to more specific terms: 1335
Evidence codes: IBA biological aspect of ancestor; IDA direct assay; IEA electronic annotation; IEP expression pattern; IGI genetic interaction; IMP mutant phenotype; ISO sequence orthology; ISS sequence or structural similarity

The process in which nerve cells are generated. This includes the production of neuroblasts and their differentiation into neurons.

Genes annotated directly (22):
- Nfix (nuclear factor I/X): acts upstream of or within, IMP PMID:33004674
- Fgf8 (fibroblast growth factor 8): acts upstream of or within, IMP PMID:16267092
- Six4 (sine oculis-related homeobox 4): involved in, IMP PMID:16938278
- Nfia (nuclear factor I/A): acts upstream of or within, IMP PMID:33004674
- Gsx2 (GS homeobox 2): involved in, IMP PMID:28814342
- Cit (citron): involved in, IDA PMID:11086988
- Fgfr1 (fibroblast growth factor receptor 1): acts upstream of or within, IMP PMID:16172976 | involved in, IEA
- Pals1 (protein associated with LIN7 1, MAGUK family member): involved in, IBA
- Ascl1 (achaete-scute family bHLH transcription factor 1): acts upstream of or within, IMP PMID:23616538
- Tal1 (T cell acute lymphocytic leukemia 1): acts upstream of or within, IMP PMID:16623824
- Ptf1a (pancreas specific transcription factor, 1a): acts upstream of or within, IMP PMID:23616538 | involved in, IDA PMID:11318877
- Lrp6 (low density lipoprotein receptor-related protein 6): acts upstream of or within, IMP PMID:15342729
- Caprin1 (cell cycle associated protein 1): acts upstream of or within, IMP PMID:20861386
- Eva1a (eva-1 homolog A, regulator of programmed cell death): acts upstream of or within, IDA PMID:26905199; IMP PMID:26905199
- Lrp4 (low density lipoprotein receptor-related protein 4): involved in, IBA
- Nfib (nuclear factor I/B): acts upstream of or within, IMP PMID:33004674
- Ntf3 (neurotrophin 3): acts upstream of or within, IGI with Ntrk3 PMID:16142215
- Thoc2 (THO complex 2): involved in, ISS; IEA; ISO
- Dbn1 (drebrin 1): involved in, IEP PMID:20882566
- Thoc2l (THO complex subunit 2-like): involved in, ISO
- Cxcr4 (C-X-C motif chemokine receptor 4): involved in, IEP PMID:20882566
- Six1 (sine oculis-related homeobox 1): involved in, IMP PMID:16938278

Identifier: GO:0048699
Synonyms: neuron generation
Parent terms: is a neurogenesis
Child terms with annotated genes: neuron migration (173); neuroblast proliferation (34); neuroblast differentiation (5); forebrain generation of neurons (91); neuron differentiation (1276)
